# Mouse 63 Sst Chodl

Organism: Mus musculus
Source: Enrichr library Allen Brain Atlas 10x scRNA 2021
Set type: marker genes of a cell type
Resource: https://portal.brain-map.org/

Up-regulated or higher (401):
2310061I04Rik 2610037D02Rik 5730455P16Rik Loricrin Abhd11 Ablim3 Acaca Acadsb Ache Acsl1 Adamts6 Aff2 Agpat3 Agpat4 AI314180 Aida Aip Akap10 Akap17b Amn1 Anapc10 Anapc15 Anapc2 Ank1 Ankrd13c
Ap1g1 Apc2 Arfgap3 Arhgef15 Armc8 Armcx1 Armcx3 Arrb1 Asah1 Ascc3 Atosb Atp5f1c Auh Axin1 Azi2 B230217C12Rik B2m B4galt5 Bex4 Brd3 Bscl2 C1qtnf4 C9orf72 Cacng7 Cacul1
Cand1 Capns1 Capza1 Cars1 Ccdc136 Ccdc174 Ccdc82 Ccdc92 Ccm2 Cct2 Cct3 Cct4 Cct5 Cd99l2 Cdadc1 Cdv3 Celf6 Cenpt Cgref1 Chac2 Chd2 Chga Cib2 Ckap4 Col25a1
Copg2 Coprs Coro1c Crebl2 Crebrf Csk CT025619.1 Ctif Ctnnbip1 Ctps2 Cttn Ctxn2 Cwc27 Cygb Dcaf17 Dcaf8 Dclk2 Dennd5a Dhdds Dnajc15 Dnajc18 Dnajc8 Dnlz Dpy30 Dpysl3
Dpysl5 Dtd1 Dusp26 Eea1 Eef1b2 Eef1e1 Egln2 Eif3e Ell2 Endod1 Epm2a Ergic3 Erp29 Fam110b Fam13c Fam184a Fam20b Fam3c Fbxl20 Fkbp1b Flot2 Fndc1 Fndc3a Fnta Focad
Frmd3 Frmpd3 G3bp1 Gab2 Gars1 Gclm Gdpd1 Gemin7 Get1 Gfer Gfod2 Glud1 Gm1604a Gm17276 Gm27241 Gm44511 Gm45846 Gnai2 Gng4 Gpr137c Gpx1 Grb10 Gsdme Gsr Hey1
Hmgcl Hmgcll1 Hs3st5 Hsdl1 Hspd1 Htr7 Hypk Ide Igbp1 Ik Il17d Il34 Inpp1 Ints8 Ip6k2 Ipo11 Ipo8 Iqcb1 Itfg2 Izumo4 Kantr Katnal1 Klf6 Kxd1 L3mbtl4
Ldhb Limk2 Lrch1 Lrp8 Lrrc3b Lrrc58 Lsm1 Lsm6 Ltap1 M6pr Macroh2a1 Manf Map3k4 Pcm1 Mbd3 Mblac2 Mcfd2 Mcmbp Mesd Metap2 Mfsd11 Micos13 Minar2 Mirg Mgat1
Morf4l1 Mosmo Mpp7 Mrap2 Mrpl52 Mrps15 Mrps34 Mthfd2l Mtln Mto1 Mxra7 Myef2 Myl6b Naa15 Nagk Drg1 Ndufc2 Nipal2 Nol3 Nos1 Nppc Nsfl1c Nsmce2 Ntan1 Nudc
Nup160 Nup210l Nyap1 Ostc Oxa1l P4hb Pcdh18 Pdcl3 Pde1c Pgap1 Pgap4 Pgrmc2 Pink1 Pithd1 Pmm1 Pmvk Polr1c Ppp1r11 Ppp2r2d Ppp2r5b Ppp3cc Praf2 Prmt2 Prpsap1 Prune2
Prxl2b Psma1 Psma2 Psmb4 Psmb7 Psmd1 Psmd10 Psmd12 Psmd14 Ptpn9 Pygo1 Rab39a Rabac1 Rabggtb Rac3 Rapgef1 Rc3h1 Rdh14 Rdx Resp18 Retreg1 Rims4 Rnf114 Rnf152 Rpl13a
Rpl15 Rpl36al Rplp2 Rpn2 Rps13 Rps15a Rps6ka2 Rps6kb1 Rsl24d1 Rubcn Samd4 Sanbr Sccpdh Sdf2 Sdhb Sdr39u1 Sema3a Senp7 Septin6 Sergef Serpinb6a Sfr1 Sfxn1 Sgce Sh3glb1
Shroom2 Skint6 Rfc1 Slc35e3 Slc38a2 Slc38a9 Slc39a6 Slc9a7 Slc9d1 Smc5 Smc6 Smim10l2a Snhg12 Snrk Snx21 Snx25 Snx29 Sos2 Sox2 Spata7 Spred3 Spryd3 Sptlc2 Srgap1 St8sia4
Stat3 Stip1 Stk16 Stoml2 Stx16 Stx4a Sugt1 Surf1 Syn3 Synrg Taf1 Tceal6 Tcp1 Tcp11l1 Tcta Tent5a Tex9 Thada Tia1 Timm17a Tkt Tmem117 Tmem126a Tmem126b Tmem192
Tmem59l Tmx1 Tnks Tnrc6a Tom1 Tomm40l Tox2 Traf3ip2os1 Trappc4 Trim17 Trim66 Trir Trmt112 Trmt13 Tsc1 Tspyl2 Ttc1 Ttc33 Ttc9 Tubb4b Txn1 Txndc17 Txnrd1 U2af1 Uba1
Ubap1 Ube2j1 Ube2z Ubxn2a Ugdh Usp11 Vat1 Vbp1 Vcf2 Vcp Vdac3 Vegfb Vps13d Vstm2b Wbp1l Wdr37 Wdr43 Wdr6 Xbp1 Xiap Zbtb11 Zfp280d Zfp622 Zfp64 Znhit1
Zzef1

Down-regulated or lower (20):
- A830018L16Rik (RIKEN cDNA A830018L16 gene)
- Baiap2 (brain-specific angiogenesis inhibitor 1-associated protein 2)
- Brinp1 (bone morphogenic protein/retinoic acid inducible neural specific 1)
- Camk2a (calcium/calmodulin-dependent protein kinase II alpha)
- Camkv (CaM kinase-like vesicle-associated)
- Cdh2 (cadherin 2)
- Dab1 (disabled 1)
- Gabra1 (gamma-aminobutyric acid type A receptor subunit alpha 1)
- Gabrb2 (gamma-aminobutyric acid type A receptor subunit beta 2)
- Gabrg3 (gamma-aminobutyric acid type A receptor, subunit gamma 3)
- Itpr1 (inositol 1,4,5-trisphosphate receptor 1)
- Kcnj3 (potassium inwardly-rectifying channel, subfamily J, member 3)
- Nrg3os (neuregulin 3, opposite strand)
- Ntrk3 (neurotrophic tyrosine kinase, receptor, type 3)
- Rprml (reprimo-like)
- Sez6l (seizure related 6 homolog like)
- Sphkap (SPHK1 interactor, AKAP domain containing)
- Ssbp2 (single-stranded DNA binding protein 2)
- Vxn (vexin)
- Zbtb18 (zinc finger and BTB domain containing 18)
